# cellular hypotonic salinity response (GO:0071477)

Organism: Homo sapiens
Source: miEAA, GO Annotations indirect mature

microRNAs (40):
hsa-miR-937-5p hsa-miR-372-3p hsa-miR-4795-3p hsa-miR-6504-3p hsa-miR-106a-5p hsa-miR-20a-5p hsa-miR-302a-3p hsa-miR-93-5p hsa-miR-302d-3p hsa-miR-126-5p hsa-miR-373-3p hsa-miR-520c-3p hsa-miR-520a-3p hsa-miR-20b-5p hsa-miR-5689 hsa-miR-520g-3p hsa-miR-5589-5p hsa-miR-520h hsa-miR-17-5p hsa-miR-5702 hsa-miR-520e-3p hsa-miR-519d-3p hsa-miR-6890-3p hsa-miR-4438 hsa-miR-512-3p
hsa-miR-302e hsa-miR-302b-3p hsa-miR-526b-3p hsa-miR-7151-3p hsa-miR-4731-5p hsa-miR-652-3p hsa-miR-888-5p hsa-miR-6506-5p hsa-miR-520b-3p hsa-miR-106b-5p hsa-miR-520d-3p hsa-miR-619-5p hsa-miR-302c-3p hsa-miR-5089-5p hsa-miR-186-3p
